Gene list: PMC10354703-DataSheet1.XLSX-Sheet1-up-related Genes
Species: Homo sapiens
Database: Enrichr library Rummagene signatures
Study: PMC10354703
Set type: gene sets mined from supplementary tables of open-access papers
Resource: https://rummagene.com/

Labelled up (432):
AAK1 ABCA8 ABI2 ABI3BP ACAN ACKR2 ACKR3 ACTG2 ADAMTS2 ADAMTS5 ADAMTSL3 ADAP2 ADCY3 ADCY7 ADGRG6 ADRA1B AEBP1 AHNAK2 AHR AKAP12 AKT3 ALCAM ANO1 ANXA1 ANXA4
AOX1 AQP3 ARHGEF10 ARHGEF26 ARL4A ARL4D ASPN ATP10D ATP2B4 AXL B3GALNT1 BCAT1 BCL11A BDKRB2 BGN BMP5 BMP8A BMP8B BMX C1QA C1QB C1QTNF1 C1R C1S C3AR1
CA12 CA5B CACNA1C CACNA1H CACNB3 CACNB4 CADPS2 CALD1 CARD14 CBR3 CCN3 CCN5 CCND2 CD209 CD248 CDCP1 CDH11 CDH6 CDON CELSR1 CEP164 CILP CLDN1 CLDN11 CLDN4
CLEC10A CLIC1 CLIC4 CLIP3 CNN1 CNNM2 CNR1 COL11A1 COL14A1 COL16A1 COL18A1 COL1A1 COL1A2 COL5A1 COL6A2 COL6A3 COL8A2 COLEC12 CPQ CREB3L2 CSDC2 CSF1 CST6 CSTA CTSK
DAAM1 DCLK1 DDAH2 DDR2 DKK3 DLC1 DLG3 DMXL2 DNM1 DOCK1 DOK4 DSP DSTN DUOX1 DYNC2H1 DZIP1 EBF2 ECM1 EDA EDNRA EEF1AKMT3 EFEMP1 ELN ELOVL4 EMILIN2
ENO2 ENPP1 ENTPD1 EPB41L2 EPHA1 EPHB2 EPS8L1 EREG ESRP2 EVC EVPL EXPH5 EXT1 F10 FAR2 FAT2 FBLN1 FBN1 FBXL2 FBXL7 FCGR2A FCGR2B FCGR2C FEZ1 FGF16
FGFR2 FGFR3 FMOD FN1 FOLR2 FOLR3 FOXC1 FOXC2 FRMD4B FSTL3 FXYD2 FXYD3 GABBR1 GAL3ST4 GALNT7 GAS1 GAS7 GDF10 GFPT2 GFRA1 GGT5 GJA5 GJC2 GLI2 GLI3
GLT8D2 GPR137B GPR173 GPR176 GPR20 GPRC5A GRK5 H4C1 H4C11 H4C12 H4C13 H4C14 H4C15 H4C16 H4C2 H4C3 H4C4 H4C5 H4C6 H4C8 H4C9 HEG1 HGF HHAT HIVEP1
HNMT HS3ST1 HTRA1 IGFBP6 IL22RA1 INF2 INHBA IRAK3 ISLR ITGA2 ITGA8 ITGBL1 ITIH3 ITPR1 JAG1 KANK2 KCNAB1 KCNE4 KCNJ5 KDELR3 KIAA1614 KIRREL1 KLF7 KRT1 KRT18
LAMA4 LDAH LDOC1 LEPR LIF LMO3 LOX LOXL2 LPAR1 LRP1 LRP8 LTBP2 LUM LYVE1 MAP2 MAP3K12 MAP9 MARK1 MCAM MCUB MELTF MEOX2 MFAP2 MFAP5 MGAT4C
MGAT5 MGP MICOS10-NBL1 MMP19 MMP2 MNDA MPZL1 MR1 MRC2 MS4A4A MS4A4E MXRA8 MYH11 MYO3A MYO6 MYOF NACAD NAP1L3 NBL1 NCS1 NECTIN1 NFATC4 NID1 NLGN4X NLGN4Y
NMNAT2 NOTCH2 NOTCH3 NPY5R NRIP2 NTM NTN1 NTRK2 NTRK3 OLFML2A OMD OPCML OSMR PAK3 PAPPA2 PCDH7 PCDHGC3 PCOLCE PDE1A PDGFRA PDGFRB PEG3 PELI2 PHGDH PHYHIP
PIEZO2 PKP1 PKP3 PLA2G2A PLA2G4A PLAGL1 PLCH2 PLD1 PLEKHA5 PLPP2 PLPPR4 PLTP PLXDC1 PLXNB1 PNMA2 POSTN PPFIA2 PPP2R2B PRDM16 PRELP PROCR PRPS2 PRR5L PRRX2 PSD3
PTGES PTGFR PTGIS PTHLH PTPN12 PTPRZ1 PYHIN1 RAB32 RAB3IL1 RABGAP1L RAI14 RARG RASL11B RBBP8 RBPMS RCN3 RECK RELN RERGL RGL1 RGS11 RGS6 ROBO3 RPP25 RUNX1T1
SCARA3 SCN9A SCNN1A SCRN1 SEC24D SEPTIN8 SERPINH1 SFRP1 SFRP4 SFXN3 SH2D4A SH3BGRL SHOX2 SHTN1 SLC16A4 SLC17A7 SLC2A10 SLC6A9 SLC8A1 SLCO2A1 SLIT3 SMAD6 SNAI2 SNCAIP SOD3
SOX5 SPIN1 SPINK5 SPTLC3 SRPX2 STAB2 STAMBPL1 STK32B SULF1 SWAP70 SYTL2 TACSTD2 TBC1D8B TBC1D9 TCF7L2 TFF3 TGFB1I1 TGM1 TGM5 THBS1 THBS2 THY1 TIAM1 TMEM243 TMEM51
TMOD2 TMOD3 TNFRSF11A TNXA TNXB TOX TPST1 TRAM2 TRIM29 TRIM36 TRPC1 TRPC6 TSHZ2 TTC22 UGDH ULK4 UNC5C UST UTRN VANGL1 VASH2 VAV2 VCAN VGLL3 VSIG4
WFDC1 WNT10B WNT2B WSCD2 XPNPEP2 ZC3HAV1 ZEB2
